Organism: Drosophila melanogaster
Source: Alliance of Genome Resources curated wild-type expression

Genes expressed here (3):
- sc (scute): (embryonic stage 11, immunohistochemistry) PMID:21558367; (embryonic stage 10, immunohistochemistry) PMID:21558367
- ac (achaete): (embryonic stage 10, immunohistochemistry) PMID:21558367; (embryonic stage 11, immunohistochemistry) PMID:21558367
- l(1)sc (lethal of scute): (embryonic stage 10, immunohistochemistry) PMID:21558367; (embryonic stage 11, immunohistochemistry) PMID:21558367

Structure: mid VUM precursor
The middle of the three VUM precursors, located in between the anterior and posterior VUM precursors.
Identifier: FBbt:00001430
Synonyms: midline precursor 5; MP5 cell
Parent terms: is a VUM precursor
